Organism: Gallus gallus
Source: miEAA, GO Annotations indirect mature

microRNAs (1):
- gga-miR-16-5p

microRNA set: lens fiber cell differentiation (GO:0070306)
